microRNA set: DGKD
Species: Homo sapiens
Database: miEAA, miRTarBase mature

microRNAs (13):
hsa-miR-6515-3p, hsa-miR-4753-3p, hsa-miR-6837-3p, hsa-miR-106b-5p, hsa-miR-6833-3p, hsa-miR-6754-3p, hsa-miR-375-3p, hsa-miR-127-5p, hsa-miR-6809-3p, hsa-miR-4768-5p, hsa-miR-766-5p, hsa-miR-412-3p, hsa-miR-877-5p
